Structure: ABplppaa
Species: Caenorhabditis elegans
Database: WormBase anatomy annotations
Description: embryonic cell
Identifier: WBbt:0006170
Parent terms: is a embryonic cell

Genes expressed here (5):
- egl-18 (Putative transcription factor egl-18): WBPaper00004833
- elt-6 (Transcription factor elt-6): WBPaper00004833
- hcp-3 (Histone H3-like centromeric protein hcp-3): uncertain, WBPaper00005281
- hlh-2 (Helix-loop-helix protein hlh-2): WBPaper00002826
- ten-1 (EGF-like domain-containing protein;Teneurin-1;Tox-GHH domain-containing protein): WBPaper00025239

Genes expressed here: WBPaper00040986 (34):
- aptf-4 (Transcription factor aptf-4)
- attf-2 (AT hook Transcription Factor family)
- B0310.2 (C2H2-type domain-containing protein;Putative zinc finger protein B0310.2)
- C25D7.10 (TPT domain-containing protein)
- ceh-21 (Homeobox protein ceh-21)
- ceh-36 (Homeobox protein ceh-36)
- cnd-1 (Neurogenic differentiation factor 1)
- die-1 (C2H2-type domain-containing protein)
- dpl-1 (Transcription factor dpl-1)
- eef-1A.1 (Elongation factor 1-alpha)
- egl-27 (Egg-laying defective protein 27;GATA-type domain-containing protein)
- eor-1 (C2H2-type domain-containing protein;Zinc finger protein)
- F16B12.6 (DUF7747 domain-containing protein)
- gadr-1 (pseudo)
- hlh-26 (Helix-loop-helix protein 26)
- hlh-3 (Helix-loop-helix protein 3)
- hmg-1.2 (High mobility group protein 1.2)
- irx-1 (Putative iroquois-class homeodomain protein irx-1)
- isw-1 (Chromatin-remodeling complex ATPase chain isw-1)
- lin-13 (Zinc finger protein lin-13)
- lir-2 (C2H2-type domain-containing protein)
- lsy-27 (Zinc finger protein lsy-27)
- mep-1 (MOG interacting and ectopic P-granules protein 1)
- mml-1 (BHLH domain-containing protein;Protein WBSCR14 homolog)
- moe-3 (CCCH-type zinc finger protein moe-3)
- myrf-2 (Myelin regulatory factor homolog 2, N-terminal)
- nfyb-1 (Nuclear transcription factor Y subunit nfyb-1)
- sdz-28 (BTB domain-containing protein)
- skr-8 (Skp1-related protein)
- sma-9 (Transcription factor sma-9)
- swsn-7 (ARID domain-containing protein;SWI/SNF chromatin remodeling complex subunit swsn-7)
- T22C8.3 (C2H2-type domain-containing protein)
- tlp-1 (Zinc finger protein tlp-1)
- ZK185.1 (C2H2-type domain-containing protein;Coiled-coil domain-containing protein 52)
